Anatomic Associations WormBase 2018
Organism: Caenorhabditis elegans
Source: WormEnrichr
Each entry lists genes associated with an anatomical structure.

## AS10(WBbt:0003906)
Genes: unc-55, unc-53, ace-2, cho-1, unc-17

## AS9(WBbt:0003907)
Genes: unc-55, unc-53, ace-2, coq-8, cho-1, unc-17

## AS8(WBbt:0003908)
Genes: unc-55, unc-53, ace-2, coq-8, cho-1, unc-17

## AS7(WBbt:0003909)
Genes: unc-55, unc-53, ace-2, coq-8, cho-1, unc-17

## AS6(WBbt:0003910)
Genes: unc-55, unc-53, ace-2, coq-8, cho-1, unc-17

## AS5(WBbt:0003911)
Genes: unc-55, unc-53, ace-2, coq-8, cho-1, unc-17

## AS4(WBbt:0003912)
Genes: unc-55, unc-53, ace-2, coq-8, cho-1, unc-17, exc-7

## AS3(WBbt:0003923)
Genes: unc-55, unc-53, ace-2, coq-8, cho-1, unc-17

## AS2(WBbt:0003924)
Genes: unc-55, unc-53, ace-2, coq-8, cho-1, unc-17, exc-7

## AS1(WBbt:0003925)
Genes: unc-55, unc-53, ace-2, coq-8, cho-1, unc-17

## VB2(WBbt:0004641)
Genes: ace-2, bnc-1, ceh-12, cho-1, unc-17, dbl-1, del-1

## VB1(WBbt:0004643)
Genes: ace-2, ceh-12, cho-1, unc-17, pag-3, dbl-1, del-1

## DB2(WBbt:0004845)
Genes: ace-2, unc-129, cho-1, unc-17, cfi-1, vab-7, dbl-1, efn-2

## DB1(WBbt:0004846)
Genes: ace-2, unc-129, hum-2, cho-1, unc-17, cfi-1, vab-7, dbl-1

## VA3(WBbt:0004868)
Genes: ace-2, bnc-1, cho-1, unc-17, cfi-1, del-1

## DA2(WBbt:0004869)
Genes: unc-53, ace-2, unc-129, coq-8, cho-1, crim-1, unc-17, cfi-1

## DA1(WBbt:0004871)
Genes: unc-53, ace-2, unc-129, ceh-16, coq-8, cho-1, unc-17, cfi-1

## VA1(WBbt:0004872)
Genes: unc-55, ace-2, bnc-1, cho-1, unc-17, del-1

## ray precursor cell(WBbt:0006931)
Genes: rnt-1, hlh-2, bro-1, mab-20, acn-1, egl-5, madd-2, lin-32

## PDE socket cell(WBbt:0008421)
Genes: unc-53, unc-129, adt-2, inx-12, ptr-10, ztf-6, tkr-1

## anus(WBbt:0005364)
Genes: glp-1, F55H12.4, uev-1, amx-2, cuti-1, magi-1

## HOA(WBbt:0004762)
Genes: pkd-2, osm-6, unc-7, mab-21, avr-14, dop-2

## R1(WBbt:0006932)
Genes: rnt-1, hlh-2, bro-1, mab-20, madd-2, lin-32

## R2(WBbt:0006933)
Genes: rnt-1, hlh-2, bro-1, mab-20, madd-2, lin-32

## R3(WBbt:0006934)
Genes: rnt-1, hlh-2, bro-1, mab-20, madd-2, lin-32

## R4(WBbt:0006935)
Genes: rnt-1, hlh-2, bro-1, mab-20, egl-5, madd-2, lin-32

## R5(WBbt:0006936)
Genes: rnt-1, hlh-2, bro-1, mab-20, egl-5, madd-2, lin-32

## R6(WBbt:0006937)
Genes: rnt-1, hlh-2, bro-1, mab-20, egl-5, madd-2, lin-32

## R7(WBbt:0006938)
Genes: rnt-1, hlh-2, bro-1, mab-20, madd-2, lin-32

## R8(WBbt:0006939)
Genes: rnt-1, hlh-2, bro-1, mab-20, madd-2, lin-32

## R9(WBbt:0006940)
Genes: rnt-1, hlh-2, bro-1, mab-20, madd-2, lin-32

## QL.aa(WBbt:0007275)
Genes: egl-46, cam-1, mab-5, toe-2, pig-1, unc-40, mig-2

## QL.pp(WBbt:0007278)
Genes: egl-46, cam-1, mab-5, toe-2, pig-1, unc-40, mig-2

## QR.aa(WBbt:0007280)
Genes: egl-46, cam-1, toe-2, pig-1, unc-40, mig-2

## QR.pp(WBbt:0007283)
Genes: egl-46, cam-1, toe-2, pig-1, unc-40, mig-2

## male tail tip cell(WBbt:0008354)
Genes: cdc-42, inx-12, inx-13, lep-2, rme-8, nmy-2

## ut4(WBbt:0006788)
Genes: aff-1, itr-1, ina-1, sca-1, cdh-3

## VD13(WBbt:0004585)
Genes: unc-55, npr-1, dkf-1, ced-10, unc-46, unc-25, sng-1, unc-47

## VD11(WBbt:0004589)
Genes: unc-55, npr-1, ced-10, unc-46, unc-25, unc-47

## VD10(WBbt:0004591)
Genes: unc-55, npr-1, ced-10, unc-46, unc-25, unc-47

